Organism: Schizosaccharomyces pombe
Source: Gene Ontology annotations
Aspect: biological process
Evidence codes: IGI genetic interaction; IMP mutant phenotype

Genes annotated directly (4):
- pas1 (cyclin Pas1): involved in, IMP PMID:16115814
- rhb1 (Rheb GTPase Rhb1): involved in, IGI with tsc2 PMID:14718525
- tsc1 (Rheb GAP, hamartin Tsc1): involved in, IMP PMID:16115814
- tsc2 (Rheb GAP, tuberin Tsc2): involved in, IGI with rhb1 PMID:14718525; IMP PMID:16115814

GO term: positive regulation of L-arginine import across plasma membrane
Any process that activates or increases the frequency, rate or extent of L-arginine import across plasma membrane.
Identifier: GO:1905589
Synonyms: activation of L-arginine uptake; positive regulation of L-arginine import into cell; positive regulation of L-arginine uptake; up regulation of L-arginine import; up regulation of L-arginine uptake; up-regulation of L-arginine import
Parent terms: is a positive regulation of organic acid transport; is a positive regulation of transmembrane transport; is a positive regulation of amino acid transport; is a regulation of L-arginine import across plasma membrane
Regulates: positively regulates L-arginine import across plasma membrane
